Organism: Drosophila melanogaster
Source: FlyBase phenotype annotations (phenotypic class, or the anatomical structure affected)

Genes whose perturbation gives this phenotype (35):
- alb (alberich): alb<404>
- abd-A (abdominal A): abd-A<M1> PMID:1353440
- swa (swallow): swa<unspecified>
- Asx (Additional sex combs): Asx<22P4> PMID:22096074
- upd3 (unpaired 3): upd3<UE69> PMID:16277982
- bcd (bicoid): bcd<unspecified>
- Acsl (Acyl-CoA synthetase long-chain): Acsl<1> (maternal effect) PMID:21385576; Acsl<8> (maternal effect) PMID:21385576; Acsl<1> PMID:21385576
- nanos (nanos): nanos<unspecified>; nanos<L7>
- caly (calypso): caly<2> (maternal effect) PMID:17717194
- tor (torso): tor<unspecified>
- Pcl (Polycomblike): Pcl<unspecified>
- ttf (tintenfisch): ttf<2L-396-40> (germline clone, maternal effect)
- pho (pleiohomeotic): pho<cv> (maternal effect) PMID:8313991
- dome (domeless): dome<G0217> (germline clone) PMID:11696329
- osk (oskar): osk<unspecified>
- tud (tudor): tud<unspecified> (maternal effect)
- hb (hunchback): hb<C20-hb> PMID:2846287; hb<12> PMID:7555732; hb<12>; 2 more
- Stat92E (Signal-transducer and activator of transcription protein at 92E): Stat92E<6349> (germline clone) PMID:16277982
- X-200-22 (X-200-22): X-200-22<X-200-22>
- pum (pumilio): pum<unspecified>
- rl (rolled): rl<Sem> (maternal effect) PMID:8124723
- put (punt): put<62> (heat sensitive) PMID:9504926; put<88> (heat sensitive) PMID:9504926; put<10460> (heat sensitive) PMID:9504926; 1 more
- cri: cri<1> PMID:11973305
- psq (pipsqueak): psq<P1>; psq<P4> (maternal effect) PMID:8306882; psq<P1> (maternal effect) PMID:8306882; 2 more
- gt (giant): gt<X11> (gap) PMID:6437900; gt<X11> PMID:6437900; gt<YA82>
- X-162-11 (X-162-11): X-162-11<X-162-11>
- kni (knirps): kni<IIIE48>
- vas (vasa): vas<unspecified>
- tkv (thickveins): tkv<Sz-1> PMID:8001784
- esc (extra sexcombs): esc<unspecified> PMID:6631324
- Pc (Polycomb): Pc<3> PMID:15893978; Pc<unspecified>
- odd (odd skipped): odd<hd1> (anterior) PMID:2120051
- stau (staufen): stau<unspecified>
- Raf (Raf oncogene): Raf<6> PMID:3926563; Raf<7> (non-rescuable maternal effect) PMID:3926563; Raf<5> PMID:3926563
- vls (valois): vls<unspecified> (maternal effect)

Further genes annotated to more specific terms (1):
- hh (hedgehog)

Phenotype: embryonic abdominal segment 7
Any abdominal segment 7 of the embryo.
Identifier: FBbt:00000179
Parent terms: is a abdominal segment 7; is a embryonic anterior abdominal segment
Child terms with annotated genes: abdominal tracheal primordium 7 (1)
